Organism: Homo sapiens
Source: Gene Ontology annotations
Aspect: biological process
Further genes annotated only to more specific terms: 658
Evidence codes: IBA biological aspect of ancestor; IDA direct assay; IEA electronic annotation; ISS sequence or structural similarity

Genes annotated directly (2):
- CADM1 (cell adhesion molecule 1): involved in, IDA PMID:15811952; IBA; IEA; ISS PMID:12826663
- CRTAM (cytotoxic and regulatory T cell molecule): involved in, IDA PMID:15811952; IEA

GO term: detection of stimulus
The series of events in which a stimulus is received by a cell or organism and converted into a molecular signal.
Identifier: GO:0051606
Synonyms: stimulus detection
Parent terms: is a response to stimulus
Child terms with annotated genes: detection of external stimulus (117); detection of abiotic stimulus (120); detection of chemical stimulus (520); detection of biotic stimulus (39); detection of stimulus involved in sensory perception (543)
